Organism: Caenorhabditis elegans
Source: Alliance of Genome Resources disease annotations
Evidence codes: IEA electronic annotation

Associated genes (3):
- elt-1 (GATA-type domain-containing protein;Transcription factor elt-1): implicated via orthology, IEA based on GATA3 (Hsa)
- tbce-1 (Tubulin-specific chaperone E): implicated via orthology, IEA based on TBCE (Hsa)
- mls-1 (T-box transcription factor mls-1): implicated via orthology, IEA based on TBX1 (Hsa)

Further genes annotated to more specific terms (34):
alh-1, alh-2, ced-2, ced-5, daf-4, dcr-1, dsh-1, dsh-2, egl-17, ess-2, evl-18, hira-1, hrg-9, hst-1, jac-1, K11H3.3, mdt-15, mig-5, mpk-1, mrpl-15, mrpl-40, mys-4, pash-1, pifk-1A, plx-1,
prdh-1, prkl-1, snap-29, tbx-9, trm-2A, trpp-10, trxr-2, ufd-1, Y37B11A.3

Disease: hypoparathyroidism
A parathyroid gland disease characterized by decreased function of parathyroid glands with underproduction of parathyroid hormone (PTH), leading to abnormally low ionized calcium levels in the blood.
Identifier: DOID:11199
Synonyms: idiopathic hypoparathyroidism
Parent terms: is a parathyroid gland disease
Child terms with annotated genes: hypoparathyroidism-retardation-dysmorphism syndrome (2); hypoparathyroidism-deafness-renal disease syndrome (1); 22q11 Deletion Syndrome (35)
